mis12/mind type complex
Homo sapiens, Harmonizome dataset COMPARTMENTS Text-mining Protein Localization Evidence Scores

A multiprotein kinetochore subcomplex that binds to centromeric chromatin and forms part of the inner kinetochore. It helps to recruit outer kinetochore subunits that will bind to microtubules. In humans, it consists of MIS12, DSN1, NSL1 and PMF1. (Gene Ontology, GO_0000444)

Set type: cellular component
Association: protein-cellular component associations from automated text-mining of biomedical literature
Measurement: association by text-mining

Genes (27):
- KNL1 (kinetochore scaffold 1)
- CENPH (centromere protein H)
- MIS12 (MIS12 kinetochore complex component)
- SPC24 (SPC24 component of NDC80 kinetochore complex)
- SPC25 (SPC25 component of NDC80 kinetochore complex)
- CENPC (centromere protein C)
- CENPT (centromere protein T)
- DSN1 (DSN1 component of MIS12 kinetochore complex)
- NDC80 (NDC80 kinetochore complex component)
- CENPL (centromere protein L)
- CENPQ (centromere protein Q)
- CENPN (centromere protein N)
- NSL1 (NSL1 component of MIS12 kinetochore complex)
- CENPW (centromere protein W)
- CENPU (centromere protein U)
- STRA13
- CENPS (centromere protein S)
- BUB1B (BUB1 mitotic checkpoint serine/threonine kinase B)
- NUF2 (NUF2 component of NDC80 kinetochore complex)
- KIF2C (kinesin family member 2C)
- BUB3 (BUB3 mitotic checkpoint protein)
- AURKB (aurora kinase B)
- PLK4 (polo like kinase 4)
- BUB1 (BUB1 mitotic checkpoint serine/threonine kinase)
- HSP90AA1 (heat shock protein 90 alpha family class A member 1)
- SKP1 (S-phase kinase associated protein 1)
- CSN1S1 (casein alpha s1)
